Gene set: Human adenovirus 56 CR1 beta protein (gene: E3)
Species: Homo sapiens
Database: Enrichr library Virus-Host PPI P-HIPSTer 2020
Set type: human proteins that interact, or are predicted to interact, with a virus or viral protein
Resource: http://phipster.org/

Genes (178):
HMCN2, TTN, ITGA4, RAB29, RHOT2, ARF4, CADM3, MYOM3, RAB40AL, WASF1, TIMD4, ARL1, IL1RAPL1, PALLD, PARP1, IGSF5, ALPK2, GNA11, ARRB2, TRIB3, NEXN, FGFR4, ALPK3, GNA14, MYBPC1,
FCMR, ROR2, ARL15, UNC5C, TMIGD1, CD200R1, VCPIP1, MPZL3, HSPG2, SRC, PSMD4, CD300A, PARP4, MYBPC3, CLMP, MYBPHL, ATM, SIRPB2, CDK2, GNAQ, EGFR, ESAM, GRB2, STAT3, ADGRA3,
PXDN, STAT1, IL1RAPL2, MYLK, BAG3, HLA-DMA, FASLG, ROBO3, LRRC24, SMAD3, PTPRF, GNAS, NKIRAS2, NRG2, IGSF8, LSAMP, CTLA4, ARL11, IL18BP, VARS1, VCAM1, CD4, GNAI1, ARHGEF11, CD8A,
CSNK2A1, XRCC1, VSTM2B, LILRB1, CD300C, EEF1A1, ELAVL1, ESR1, PAXIP1, MEX3C, MYBPC2, CNTN5, GRAPL, KIR3DS1, UBD, TP53, ECT2, RAB8A, SCN2B, MERTK, TRGV3, RAPH1, DAAM1, DIAPH1, RALA,
RERG, ARF6, FN1, CTNNB1, SIGLECL1, CRTAM, OPCML, SEPTIN2, VEGFA, NBN, IL40, GNAL, CD200R1L, MYOM1, HMCN1, TRA, BTNL10P, MOG, ICOS, PSG2, BARD1, DTX3, CEACAM21, CADM2, KALRN,
LIG4, BRCA1, EZR, DRG1, UBC, GNAO1, SRPK2, RAB33A, MPZL2, SIRT1, PLXNA3, GNAI3, EP300, PDGFRL, MUSK, EVL, RAB25, B2M, MSN, ITGB1, GSK3B, CDH1, FMNL1, HEPACAM, KAZALD1,
LILRB2, ARHGEF4, HLA-C, TREM2, RAD23B, ERAS, MPZ, IGDCC3, TRB, TRIM23, PRTG, SIGLEC6, ADAMTSL1, RAB9B, CEACAM4, LILRB5, VSTM5, PFAS, CD7, IZUMO1, ALB, MCPH1, ARL14, RAB41, BTN3A2,
RAB34, NCR2, EEF1A2
